trans-Golgi network transport vesicle
Gallus gallus, Gene Ontology annotations

A vesicle that mediates transport between the trans-Golgi network and other parts of the cell.

Identifier: GO:0030140
Synonyms: TGN transport vesicle; trans-Golgi network constitutive secretory pathway transport vesicle
Parent terms: is a Golgi-associated vesicle; is a transport vesicle; is a clathrin-coated vesicle
Child terms with annotated genes: trans-Golgi network transport vesicle membrane (17)
Aspect: cellular component
Evidence codes: IBA biological aspect of ancestor; IEA electronic annotation

Genes annotated directly (2):
- A0A8V1ABB1: is active in, IBA | located in, IEA
- GOPC (golgi associated PDZ and coiled-coil motif containing): is active in, IBA | located in, IEA

Genes annotated directly: located in, IEA (6):
ATP7A, CLRN1, FURIN, IGF2R, SORT1, STEAP2

Genes annotated directly: is active in, IBA (4):
- TGOLN2 (trans-golgi network protein 2)
- RAB8B (RAB8B, member RAS oncogene family)
- RAB26 (RAB26, member RAS oncogene family)
- RAB8A (RAB8A, member RAS oncogene family)

Further genes annotated to more specific terms (17):
- AP1G1 (adaptor related protein complex 1 gamma 1 subunit)
- RASSF9 (Ras association domain family member 9)
- SLC18A3 (solute carrier family 18 member A3)
- AP1S2 (adaptor related protein complex 1 sigma 2 subunit)
- AP1S3 (adaptor related protein complex 1 sigma 3 subunit)
- AP2B1 (adaptor related protein complex 2 beta 1 subunit)
- CLTCL1 (clathrin, heavy chain-like 1)
- AFTPH (aftiphilin)
- LOC107050649 (AP-1 complex subunit sigma-1A-like)
- AP1M1 (adaptor related protein complex 1 mu 1 subunit)
- AP1B1 (adaptor related protein complex 1 beta 1 subunit)
- CLTA (clathrin light chain A)
- SYNRG (synergin gamma)
- CLTC (clathrin heavy chain)
- AP4B1 (adaptor related protein complex 4 beta 1 subunit)
- CLTB (clathrin light chain B)
- CLBA1 (clathrin binding box of aftiphilin containing 1)
